Cell type: Ec b, Heart
Species: Homo sapiens
Database: singleCellBase
Papers: Cell atlas of the foetal Human heart and implications for autoimmune-mediated congenital heart block
Tissue: Heart

Markers, PMID 31589297 (6):
CDH5, COL4A1, FABP4, GNG11, PECAM1, TNNT3
